positive regulation of nitric oxide biosynthetic process
Mus musculus, miEAA, miRPathDB GO Biological process mature

microRNAs (1):
- mmu-miR-133b-3p
